Stiff-Person Syndrome
Homo sapiens, DisGeNET, all sources

UMLS: C0085292
Class: Disease or Syndrome

Score 0.3 or more (1):
TBX4

Score 0.1 to 0.3 (2):
- TRAK1 (trafficking kinesin protein 1)
- GAD2 (glutamate decarboxylase 2)

Score below 0.1, mostly text-mined (31):
- GP6 (glycoprotein VI platelet)
- GAD1 (glutamate decarboxylase 1)
- AMPH (amphiphysin)
- GAS6 (growth arrest specific 6)
- GLUL (glutamate-ammonia ligase)
- SMS (spermine synthase)
- SEPHS1 (selenophosphate synthetase 1)
- PDSS1 (decaprenyl diphosphate synthase subunit 1)
- APOH (apolipoprotein H)
- SERPINC1 (serpin family C member 1)
- BDNF (brain derived neurotrophic factor)
- CTNNB1 (catenin beta 1)
- GLRA1 (glycine receptor alpha 1)
- HLA-DQB1 (major histocompatibility complex, class II, DQ beta 1)
- INS (insulin)
- ATXN3 (ataxin 3)
- OPRL1 (opioid related nociceptin receptor 1)
- PLA2G1B (phospholipase A2 group IB)
- PLA2G2A (phospholipase A2 group IIA)
- PLG (plasminogen)
- PNOC (prepronociceptin)
- PLA2G6 (phospholipase A2 group VI)
- NOL3 (nucleolar protein 3)
- SLC6A5 (solute carrier family 6 member 5)
- GABARAP (GABA type A receptor-associated protein)
- POU2F3 (POU class 2 homeobox 3)
- SLC7A10 (solute carrier family 7 member 10)
- DPYSL5 (dihydropyrimidinase like 5)
- NUDT10 (nudix hydrolase 10)
- PEAR1 (platelet endothelial aggregation receptor 1)
- PGR-AS1 (PGR antisense RNA 1)
